Organism: Mus musculus
Source: miEAA, miRWalk Organs mature

microRNAs (1):
- mmu-miR-223-3p

microRNA set: Leukocytes
